Set: TG(18:1(9Z)/18:3(9Z,12Z,15Z)/18:1(9Z))
Species: Homo sapiens
Database: Harmonizome dataset HMDB Metabolites of Enzymes
Link: http://www.hmdb.ca/metabolites/HMDB50161
Set type: metabolite
Association: protein-metabolite associations by manual literature curation
Measurement: association by literature curation

Genes (34):
- APOA1 (apolipoprotein A1)
- APOA4 (apolipoprotein A4)
- APOA5 (apolipoprotein A5)
- APOB (apolipoprotein B)
- APOC3 (apolipoprotein C3)
- APOE (apolipoprotein E)
- CD36 (CD36 molecule (CD36 blood group))
- CEL (carboxyl ester lipase)
- CES1 (carboxylesterase 1)
- CETP (cholesteryl ester transfer protein)
- CPT1A (carnitine palmitoyltransferase 1A)
- CPT1B (carnitine palmitoyltransferase 1B)
- CPT2 (carnitine palmitoyltransferase 2)
- DGAT1 (diacylglycerol O-acyltransferase 1)
- DGAT2 (diacylglycerol O-acyltransferase 2)
- LIPA (lipase A, lysosomal acid type)
- LIPC (lipase C, hepatic type)
- LIPE (lipase E, hormone sensitive type)
- LIPF (lipase F, gastric type)
- LIPG (lipase G, endothelial type)
- LPL (lipoprotein lipase)
- MGLL (monoglyceride lipase)
- MOGAT1 (monoacylglycerol O-acyltransferase 1)
- MOGAT2 (monoacylglycerol O-acyltransferase 2)
- MOGAT3 (monoacylglycerol O-acyltransferase 3)
- MTTP (microsomal triglyceride transfer protein)
- P4HB (prolyl 4-hydroxylase subunit beta)
- PLB1 (phospholipase B1)
- PNLIP (pancreatic lipase)
- PNLIPRP1 (pancreatic lipase related protein 1)
- PNLIPRP2 (pancreatic lipase related protein 2 (gene/pseudogene))
- PNPLA3 (patatin like domain 3, 1-acylglycerol-3-phosphate O-acyltransferase)
- PNPLA4 (patatin like domain 4, phospholipase and triacylglycerol lipase)
- SLC27A1 (solute carrier family 27 member 1)
